Organism: Sus scrofa
Source: Gene Ontology annotations
Aspect: biological process
Evidence codes: IEA electronic annotation; ISS sequence or structural similarity

Genes annotated directly (3):
- ATP2B1 (ATPase plasma membrane Ca2+ transporting 1): involved in, ISS
- CCL3L1 (chemokine (C-C motif) ligand 3-like 1): involved in, ISS
- F2R (coagulation factor II thrombin receptor): involved in, ISS

Genes annotated directly: involved in, IEA (7):
- STIM2 (stromal interaction molecule 2)
- WFS1 (wolframin ER transmembrane glycoprotein)
- CCR1 (C-C motif chemokine receptor 1)
- CRACR2A (calcium release activated channel regulator 2A)
- WNK3 (WNK lysine deficient protein kinase 3)
- ORAI1 (ORAI calcium release-activated calcium modulator 1)
- MYLK (myosin light chain kinase)

Further genes annotated to more specific terms (26):
CAPN3, P2RX7, P2RX4, CD19, PDGFB, PLCG1, NPSR1, PLA2G1B, SRI, GRM6, DRD1, CASQ1, PDGFRB, MS4A1, GCG, CXCL11, APLNR, TRPC1, GPER1, SNCA, TRPC3, CCL2, F2RL3, CXCL12, CEMIP,
F2

GO term: positive regulation of calcium ion transport
Any process that activates or increases the frequency, rate or extent of the directed movement of calcium ions into, out of or within a cell, or between cells, by means of some agent such as a transporter or pore.
Identifier: GO:0051928
Synonyms: positive regulation of calcium transport; up regulation of calcium ion transport; up-regulation of calcium ion transport; upregulation of calcium ion transport
Parent terms: is a positive regulation of monoatomic ion transport; is a regulation of calcium ion transport
Regulates: positively regulates calcium ion transport
Child terms with annotated genes: positive regulation of calcium ion import (7); positive regulation of calcium ion transmembrane transport (22)
